Organism: Rattus norvegicus
Source: miEAA, Cellular miRNAome Highly expressed mature

microRNAs (7):
- rno-miR-125b-5p
- rno-miR-204-5p
- rno-miR-21-5p
- rno-miR-27a-3p
- rno-miR-148a-3p
- rno-miR-143-3p
- rno-miR-335

microRNA set: Highly expressed in Retinal pigment epithelial cell fetal
